Gene group: Gasdermins (GSDM)
Species: Homo sapiens
Database: HGNC gene groups
Description: References: PMID:28619472.
Identifier: HGNC group 1529

Members (6):
GSDMD, PJVK, GSDME, GSDMA, GSDMC, GSDMB
